Organism: Homo sapiens
Source: DGIdb

Targets (7):
- GRIN3A (glutamate ionotropic receptor NMDA type subunit 3A): positive modulator; ChEMBL
- GRIN2D (glutamate ionotropic receptor NMDA type subunit 2D): positive modulator; ChEMBL
- GRIN3B (glutamate ionotropic receptor NMDA type subunit 3B): positive modulator; ChEMBL
- GRIN2A (glutamate ionotropic receptor NMDA type subunit 2A): positive modulator; ChEMBL
- GRIN1 (glutamate ionotropic receptor NMDA type subunit 1): positive modulator; ChEMBL
- GRIN2B (glutamate ionotropic receptor NMDA type subunit 2B): positive modulator; ChEMBL
- GRIN2C (glutamate ionotropic receptor NMDA type subunit 2C): positive modulator; ChEMBL

Compound: NEBOGLAMINE
